CRUSTECDYSONE
Homo sapiens, Probes & Drugs

Targets (4):
- ECR: biochemical pActivity 7.34
- LDECR-A: biochemical pActivity 6.36
- LDUSP: biochemical pActivity 6.36
- USP: biochemical pActivity 5.52
